Intimal Hyperplasia
Mus musculus, Rat Genome Database disease ontology annotations

The process by which the cell population increases within the innermost layer of the arterial wall, occurring pathologically in pulmonary hypertension, atherosclerosis, after angioplasty, in transplanted organs, and in vein grafts.

Identifier: DOID:9005396
Synonyms: neointimal hyperplasia
Parent terms: is a Hyperplasia
Child terms with annotated genes: Neointima (58)
Evidence codes: IMP mutant phenotype; ISO sequence orthology

Genes annotated directly (18):
- Ccr2 (C-C motif chemokine receptor 2): IMP PMID:20836883
- Cdk2 (cyclin dependent kinase 2): treatment, IMP PMID:8104336
- Cx3cr1 (C-X3-C motif chemokine receptor 1): IMP PMID:20836883
- Dusp1 (dual specificity phosphatase 1): treatment, ISO PMID:21964194
- Egr1 (early growth response 1): treatment, ISO PMID:23774133
- Foxo3 (forkhead box O3): ISO PMID:15662024
- Icam1 (intercellular adhesion molecule 1): treatment, ISO PMID:9118520
- Klf5 (Kruppel-like transcription factor 5): ISO PMID:11120052
- Mapk1 (mitogen-activated protein kinase 1): ameliorates, ISO PMID:23498803 | treatment, ISO PMID:21964194
- Mdm2 (MDM2 proto-oncogene): treatment, IMP PMID:21498419
- Mmp7 (matrix metallopeptidase 7): ISO PMID:20098355
- Nos3 (nitric oxide synthase 3, endothelial cell): treatment, ISO PMID:9576106
- Npr2 (natriuretic peptide receptor 2): ameliorates, ISO PMID:26410366
- Nrp1 (neuropilin 1): ameliorates, ISO PMID:26410366
- Pcna (proliferating cell nuclear antigen): treatment, ISO PMID:8104336
- Pdgfd (platelet-derived growth factor, D polypeptide): ISO PMID:15752751
- Pdgfrb (platelet derived growth factor receptor, beta polypeptide): treatment, ISO PMID:10982551
- Pten (phosphatase and tensin homolog): ameliorates, ISO PMID:15569824

Further genes annotated to more specific terms (56):
Selp, Tfpi, Drd4, Axl, Pdgfra, Ager, Foxo4, Poldip2, Serpine1, Pak1, Pin1, Cybb, Ece1, Entpd1, S1pr1, Nqo2, Ptprc, Irf8, Lgals3, Pdgfb, Timm44, Carmn, Mmp2, Hmox1, Iqgap1,
Atp2a2, Gata2, Atp7a, Gas6, Mmp9, Myb, Mir126b, Senp1, Clu, Igf1, Becn1, Ssh1, Fgf2, Stat4, Ptk2b, Anxa2, Spon2, Nrg1, Akt1, Flt1, Mir125a, F3, Map3k5, Erbb4, Pkn1,
Yy1, Parp1, Fgfr1, Epc1, Agt, Stim1
